Gene list: positive regulation of alcohol biosynthetic process
Species: Homo sapiens
Database: Harmonizome dataset GO Biological Process Annotations 2025
Description: Any process that activates or increases the frequency, rate or extent of alcohol biosynthetic process. (Gene Ontology, GO_1902932)
Link: http://amigo.geneontology.org/amigo/term/GO:1902932
Set type: biological process
Association: gene-biological process associations from curated gene annotations
Measurement: association by literature curation

Genes (20):
- MBTPS2 (membrane bound transcription factor peptidase, site 2)
- WNT4 (Wnt family member 4)
- KPNB1 (karyopherin subunit beta 1)
- PRKAA1 (protein kinase AMP-activated catalytic subunit alpha 1)
- PTH1R (parathyroid hormone 1 receptor)
- FGF1 (fibroblast growth factor 1)
- SREBF1 (sterol regulatory element binding transcription factor 1)
- GNAI1 (G protein subunit alpha i1)
- CD244 (CD244 molecule)
- SNCA (synuclein alpha)
- BMP6 (bone morphogenetic protein 6)
- MAPK1 (mitogen-activated protein kinase 1)
- SCAP (SREBF chaperone)
- PAQR3 (progestin and adipoQ receptor family member 3)
- SREBF2 (sterol regulatory element binding transcription factor 2)
- AVPR1B (arginine vasopressin receptor 1B)
- QKI (QKI, KH domain containing RNA binding)
- PRKCA (protein kinase C alpha)
- PTRH2 (peptidyl-tRNA hydrolase 2)
- ABCG1 (ATP binding cassette subfamily G member 1)
